# mRNA 3'-UTR AU-rich region binding

Organism: Aspergillus nidulans FGSC A4
Source: Gene Ontology annotations
Aspect: molecular function
Evidence codes: IBA biological aspect of ancestor

Binding to a region containing frequent adenine and uridine bases within the 3' untranslated region of a mRNA molecule or in pre-mRNA intron. The ARE-binding element consensus is UUAUUUAUU. ARE-binding proteins control the stability and/or translation of mRNAs.

Genes annotated directly: enables, IBA (14):
ANIA_00158 ANIA_01030 ANIA_01312 ANIA_03339 ANIA_03995 ANIA_04546 ANIA_06111 ANIA_06244 ANIA_07474 ANIA_08045 ANIA_08330 cipB orsE tif35

Identifier: GO:0035925
Synonyms: adenylate/uridylate-rich element binding; mRNA 3'-UTR adenylate/uridylate-rich element binding
Parent terms: is a mRNA 3'-UTR binding
